normal protein localization to kinetochore during vegetative growth
Schizosaccharomyces pombe, PomBase single-locus phenotype annotations

A cell phenotype observed in the vegetative growth phase of the life cycle in which the localization of a protein to the kinetochore of a chromosome is normal (i.e. indistinguishable from wild type).

Identifier: FYPO:0002901
Synonyms: normal protein localisation to kinetochore during vegetative growth
Parent terms: is a normal protein localization during vegetative growth; is a normal protein localization to kinetochore
Child terms with annotated genes: normal protein localization to kinetochore during mitosis (15); normal protein localization to kinetochore during mitotic interphase (2); normal protein localization to kinetochore during mitotic spindle assembly checkpoint signaling (1)

Genes whose perturbation gives this phenotype (30):
- acr1 (RNA polymerase I upstream activation factor complex subunit Acr1): acr1-936 (unknown, Not assayed or wild type, microscopy) PMID:18362178
- alp5 (chromatin-remodeling complex subunit Arp4): alp5-1134 (amino_acid_mutation, Not assayed or wild type, microscopy) PMID:15483052
- alp7 (kinetochore-associated protein Alp7): alp7-LA6 (amino_acid_mutation, Not assayed or wild type, microscopy) PMID:25472718
- ask1 (DASH complex subunit Ask1): ask1delta (deletion, microscopy) PMID:16079914
- clp1 (Cdc14 family protein phosphatase Clp1): clp1delta (deletion, microscopy) PMID:15525536
- cnp1 (centromere-specific histone H3 CENP-A): cnp1-1 (amino_acid_mutation, Not assayed or wild type, microscopy) PMID:15930132; cnp1-1 (amino_acid_mutation, Not assayed or wild type, microscopy) PMID:17352737; cnp1-ts (unknown, Not assayed or wild type, microscopy) PMID:10864871
- cnp20 (centromere receptor protein cnp20): cnp20-ts1 (unknown, Not assayed or wild type, microscopy) PMID:19758558
- cnp3 (centromere protein): cnp3-Y607C (amino_acid_mutation, Not assayed or wild type, microscopy) PMID:19758558; cnp3-A552T (amino_acid_mutation, Not assayed or wild type, microscopy) PMID:19758558
- cut14 (condensin complex SMC subunit Smc2): cut14-208 (amino_acid_mutation, Not assayed or wild type, microscopy) PMID:18362178
- dad2 (DASH complex subunit Dad2): dad2delta (deletion, microscopy) PMID:16079914
- dam1 (DASH complex subunit Dam1): dam1delta (deletion, microscopy) PMID:21256022
- dis1 (TOG/XMAP215 microtubule plus end tracking polymerase Dis1): dis1delta (deletion, microscopy) PMID:17352737
- fta1 (kinetochore protein fta1): fta1-ts (unknown, Not assayed or wild type, microscopy) PMID:19758558
- mad1 (mitotic spindle checkpoint protein Mad1): mad1-KAKA (amino_acid_mutation, Not assayed or wild type, microscopy) PMID:26258632
- mal2 (kinetochore protein mal2): mal2-1 (amino_acid_mutation, Not assayed or wild type, microscopy) PMID:12242294; mal2-1 (amino_acid_mutation, Not assayed or wild type, microscopy) PMID:15371542
- mal3 (microtubule-binding protein Mal3): mal3delta (deletion, microscopy) PMID:16179942
- mde4 (microtubule-site clamp monopolin complex subunit Mde4): mde4-12A (amino_acid_mutation, Not assayed or wild type, microscopy) PMID:19523829; mde4-12D (amino_acid_mutation, Not assayed or wild type, microscopy) PMID:19523829
- mis12 (MIS12/MIND complex Mis12): mis12-537 (amino_acid_mutation, Not assayed or wild type, microscopy) PMID:10398680; mis12-537 (amino_acid_mutation, Not assayed or wild type, microscopy) PMID:10864871; mis12-537 (amino_acid_mutation, Not assayed or wild type, microscopy) PMID:15930132; 1 more
- mis14 (MIS12/MIND complex Mis14/Nsl1): mis14-271 (amino_acid_mutation, Not assayed or wild type, microscopy) PMID:15369671
- mis16 (histone H4 chaperone, CENP-A recruiting complex CENP-A chaperone Mis16): mis16-53 (unknown, Not assayed or wild type, microscopy) PMID:18362178
- mis18 (kinetochore protein Mis18): mis18-262 (amino_acid_mutation, Not assayed or wild type, microscopy) PMID:18362178
- mis6 (centromere connector protein mis6): mis6-302 (amino_acid_mutation, Not assayed or wild type, microscopy) PMID:10398680; mis6-302 (amino_acid_mutation, Not assayed or wild type, microscopy) PMID:15930132; mis6-302 (amino_acid_mutation, Not assayed or wild type, microscopy) PMID:12928332
- nda3 (beta-1 tubulin): nda3-KM311 (amino_acid_mutation, Not assayed or wild type, microscopy) PMID:15371542
- ndc80 (protein Ndc80): ndc80-NH12 (amino_acid_mutation, Not assayed or wild type, microscopy) PMID:23427262; ndc80+ (wild_type, Overexpression, microscopy) PMID:23427262
- nuc1 (DNA-directed RNA polymerase I core subunit Nuc1): nuc1-632 (unknown, Not assayed or wild type, microscopy) PMID:18362178
- nuf2 (protein Nuf2): nuf2-1 (unknown, Not assayed or wild type, microscopy) PMID:17442892; nuf2-1 (unknown, Not assayed or wild type, microscopy) PMID:15930132
- sim4 (kinetochore protein sim4): sim4+ (wild_type, Knockdown, microscopy) PMID:15930132
- spc7 (outer kinetochore KNL network protein, KNL-1 family member, blinkin, Spc7): spc7-9MA (amino_acid_mutation, Not assayed or wild type, microscopy) PMID:22521786; spc7-9TE (amino_acid_mutation, Not assayed or wild type, microscopy) PMID:22521786; spc7-9TA (amino_acid_mutation, Not assayed or wild type, microscopy) PMID:22521786; 2 more
- spi1 (Ran GTPase Spi1): spi1-25 (unknown, Not assayed or wild type, microscopy) PMID:15371542
- taz1 (telomere length regulator): taz1delta (deletion, Chromatin immunoprecipitation experiment) PMID:21633354

Further genes annotated to more specific terms (12):
mad3, rad21, klp9, mid1, bub3, bub1, klp5, csi1, mph1, alm1, cdc11, mad2
